Organism: Homo sapiens
Source: Human Phenotype Ontology gene annotations

Genes with this phenotype in their diseases (6):
- CLPB (ClpB family mitochondrial disaggregase): 3-methylglutaconic aciduria, type VIIB (OMIM:616271, 1/1)
- FLNA (filamin A): heterotopia, periventricular, X-linked dominant (OMIM:300049, 1/1)
- JAGN1 (jagunal vesicle mediated transporter 1): autosomal recessive severe congenital neutropenia due to JAGN1 deficiency (OMIM:616022, 13/14)
- SEC61A1 (SEC61 translocon subunit alpha 1): severe congenital neutropenia 11 (OMIM:620674, 1/1)
- SMARCD2 (SWI/SNF related BAF chromatin remodeling complex subunit D2): specific granule deficiency 2 (OMIM:617475, 4/4)
- WAS (WASP actin nucleation promoting factor): Wiskott-Aldrich syndrome (OMIM:301000, 1/1)

Genes in whose patients this phenotype was looked for and not seen (2):
- COPZ1 (coat protein complex I subunit zeta 1): severe congenital neutropenia 12 (OMIM:621439, 0/3)
- CSF3R (colony stimulating factor 3 receptor): autosomal recessive severe congenital neutropenia due to CSF3R deficiency (OMIM:617014, 0/3)

Further genes annotated to more specific terms (2):
SRP68, SRP54

Phenotype: Bone marrow maturation arrest
Interruption of the procecss of diffferentiation of hematopoietic cells in the bone marrow, manifested by an increased proportion of immature cells in the bone marrow.
Identifier: HP:0033606
Synonyms: Haematopoietic maturation arrest; Hematopoietic maturation arrest
Parent terms: is a Abnormal bone marrow cell morphology
Child terms with annotated genes: Bone marrow arrest at the promyelocytic stage (3); Myeloid maturation arrest (1)
